Chromosome 22
Homo sapiens, miEAA, miRBase Chromosomes precursor

microRNAs (46):
- hsa-let-7a-3
- hsa-let-7b
- hsa-mir-12114
- hsa-mir-1249
- hsa-mir-1281
- hsa-mir-1286
- hsa-mir-1306
- hsa-mir-130b
- hsa-mir-185
- hsa-mir-301b
- hsa-mir-3198-1
- hsa-mir-3199-1
- hsa-mir-3199-2
- hsa-mir-3200
- hsa-mir-3201
- hsa-mir-33a
- hsa-mir-3618
- hsa-mir-3619
- hsa-mir-3667
- hsa-mir-378i
- hsa-mir-3909
- hsa-mir-3928
- hsa-mir-4534
- hsa-mir-4535
- hsa-mir-4761
- hsa-mir-4762
- hsa-mir-4763
- hsa-mir-4764
- hsa-mir-4766
- hsa-mir-548j
- hsa-mir-5571
- hsa-mir-5739
- hsa-mir-6069
- hsa-mir-648
- hsa-mir-649
- hsa-mir-650
- hsa-mir-658
- hsa-mir-659
- hsa-mir-6816
- hsa-mir-6817
- hsa-mir-6818
- hsa-mir-6819
- hsa-mir-6820
- hsa-mir-6821
- hsa-mir-6889
- hsa-mir-7109
